Organism: Homo sapiens
Source: Harmonizome dataset HMDB Metabolites of Enzymes
Set type: metabolite
Association: protein-metabolite associations by manual literature curation
Measurement: association by literature curation

Genes (42):
- ABHD4 (abhydrolase domain containing 4, N-acyl phospholipase B)
- ATP10A (ATPase phospholipid transporting 10A (putative))
- ATP10B (ATPase phospholipid transporting 10B (putative))
- ATP10D (ATPase phospholipid transporting 10D (putative))
- ATP11A (ATPase phospholipid transporting 11A)
- ATP11B (ATPase phospholipid transporting 11B (putative))
- ATP11C (ATPase phospholipid transporting 11C (ATP11C blood group))
- ATP8A1 (ATPase phospholipid transporting 8A1)
- ATP8A2 (ATPase phospholipid transporting 8A2)
- ATP8B1 (ATPase phospholipid transporting 8B1)
- ATP8B2 (ATPase phospholipid transporting 8B2)
- ATP8B3 (ATPase phospholipid transporting 8B3)
- ATP8B4 (ATPase phospholipid transporting 8B4 (putative))
- ATP9A (ATPase phospholipid transporting 9A)
- CEPT1 (choline/ethanolamine phosphotransferase 1)
- NAPEPLD (N-acyl phosphatidylethanolamine phospholipase D)
- PEBP1 (phosphatidylethanolamine binding protein 1)
- PEBP4 (phosphatidylethanolamine binding protein 4)
- PEMT (phosphatidylethanolamine N-methyltransferase)
- PISD (phosphatidylserine decarboxylase)
- PLA2G10 (phospholipase A2 group X)
- PLA2G12B (phospholipase A2 group XIIB)
- PLA2G1B (phospholipase A2 group IB)
- PLA2G2D (phospholipase A2 group IID)
- PLA2G2E (phospholipase A2 group IIE)
- PLA2G2F (phospholipase A2 group IIF)
- PLA2G3 (phospholipase A2 group III)
- PLA2G4A (phospholipase A2 group IVA)
- PLA2G4B (phospholipase A2 group IVB)
- PLA2G5 (phospholipase A2 group V)
- PLA2G6 (phospholipase A2 group VI)
- PLD1 (phospholipase D1)
- PLD2 (phospholipase D2)
- PLD3 (phospholipase D family member 3)
- PLD4 (phospholipase D family member 4)
- PLSCR1 (phospholipid scramblase 1)
- PLSCR2 (phospholipid scramblase 2)
- PLSCR3 (phospholipid scramblase 3)
- PLSCR4 (phospholipid scramblase 4)
- PLSCR5 (phospholipid scramblase family member 5)
- PLTP (phospholipid transfer protein)
- SELENOI (selenoprotein I)

Gene set: PE(22:1(13Z)/22:5(4Z,7Z,10Z,13Z,16Z))
Link: http://www.hmdb.ca/metabolites/HMDB09538
